Organism: Homo sapiens
Source: Harmonizome dataset Pathway Commons Protein-Protein Interactions
Set type: interacting protein
Association: protein-protein associations from low-throughput or high-throughput protein-protein interaction data
Measurement: association by data aggregation

Genes (28):
ASB9, CDK12, YWHAE, MYC, UBC, MED26, ECT2, FSBP, RAP1A, BARD1, TFF1, WSB1, SOCS1, ONECUT1, ELOC, NINL, ELOB, REXO1, VHL, MAX, TAF1, RBX1, KAT8, YWHAZ, MED21,
LRRC41, CUL5, BMX

Gene set: TCEB3
transcription elongation factor B (SIII), polypeptide 3 (110kDa, elongin A). This gene encodes the protein elongin A, which is a subunit of the transcription factor B (SIII) complex. The SIII complex is composed of elongins A/A2, B and C. It activates elongation by RNA polymerase II by suppressing transient pausing of the polymerase at many sites within transcription units. Elongin A functions as the transcriptionally active component of the SIII complex, whereas elongins B and C are regulatory subunits. Elongin A2 is specifically expressed in the testis, and capable of forming a stable complex with elongins B and C. The von Hippel-Lindau tumor suppressor protein binds to elongins B and C, and thereby inhibits transcription elongation. [provided by RefSeq, Jul 2008] (NCBI Entrez Gene Database, 6924)
Link: http://www.ncbi.nlm.nih.gov/gene/6924
